Organism: Homo sapiens
Source: TargetScan Human 7.2
Method: predicted from conserved seed matches in 3' UTRs; 8mer sites are usually the strongest, then 7mer-m8 and 7mer-A1

Predicted targets whose best site is 7mer-a1 (185):
FLJ20373, RFX3, ATAD2B, STAT5B, KIAA0087, NKX6-1, KMT2A, UBE2V2, ARHGAP12, JMJD1C, NSUN3, CCDC85C, NRIP1, SACK1F, C1orf21, QTMAN, PLCXD3, LIN7A, TMED2, AP3D1, SDAD1, SOBP, PAK2, FOXP2, DONSON,
GPBP1, ZIC1, ENSG00000267618, NUCKS1, FLRT2, ABRAXAS1, MEF2C, TMEM263, FXR1, ELF2, FKBP6, PRSS53, LHX6, NR6A1, FZD4, ZNF532, NETO1, TRHDE, LHX1, HNRNPA0, SLC71A1, GJB1, HHIP, HSPA4L, ELL,
UBA2, GIGYF1, SYVN1, MYRIP, CSNK2A1, PPP2R2C, SET, SNX29, SRI, DUSP10, CEP57, CAMK2G, SP3, SYTL3, ROCK2, DCUN1D5, RHEB, PPTC7, MINDY2, DGKH, NWD2, OTUD4, KDM7A, GNG2, E2F3,
PTCHD3, EFNB2, NR2F2, WEE1, SNX22, CENPP, SLC30A10, KDM2B, LPIN2, MGAT4A, SATB1, PAX2, TNPO1, TFRC, RELCH, UBE2W, PAIP2, KCMF1, TMED9, EIF4G2, ZFAND5, ID4, DUSP1, KLF7, RUNX3,
CLASP1, TXNDC5, PRDM16, PPP3R1, SALL4, ARF4, SOX17, MFAP2, PAPOLG, OTP, PSME3, GLUD2, LIF, FAM133A, PPARGC1A, REV3L, KCNJ11, SIK2, EYA4, HMX3, ARHGAP24, FAM110B, SAMD4A, CEP170, DR1,
GBX2, SMURF2, AL626787.1, LCMT2, NRP1, YAP1, ZEB1, FYTTD1, CDC37L1, GSPT1, FHIP2A, RAP1B, TSC22D2, HIF1A, GDF6, DENND5B, KLHDC7A, PAFAH1B1, CDH2, AFF3, MSI2, SHC3, PFN2, NDUFB9, C15orf61,
CHCHD1, BHLHE41, SMURF1, ADGRL2, BCLAF1, FBRS, UNC13B, PDGFA, FZD5, ITGB6, TTLL7, RAP2B, SRM, ARID4A, HMG20A, RNF11, SEMA6A, PTPRD, OPCML, DHX15, SGCE, TRAF3IP2, SLC30A1, ERBB4, RFFL,
ELMOD1, RALGPS1, PHF21A, ENAH, TCF7L2, CERT1, UBR5, KCNJ13, MCTS1, SLC44A1

Predicted targets whose best site is 7mer-m8 (138):
TMED8, ZNF395, RPRD1B, RP11-407N17.3, CELSR1, DEPDC1B, ACVR1, SLC30A8, RBBP4, TBPL1, RAB13, TLN2, CBX5, FAM167A, CHD8, LSAMP, HNF1B, TMED7, PSMC6, SAMTOR, NACC2, SPPL3, KDM5A, RAB11FIP3, IFT122,
GRHL3, GLIS3, CSNK1D, EXOC5, GIPC1, OTULIN, ABHD14B, UBE2K, KMT2C, KITLG, DCAF7, LIN28B, PGM2L1, SEPTIN11, PLXNC1, EDIL3, ARID2, TEAD1, AFF1, CASK, MPPED1, EVX2, MCM10, HOXA10-HOXA9, PAX5,
MYRF, ZBTB10, EIF4E3, SLC40A1, SOX11, ZBTB20, MITF, BAG4, HS3ST2, COLCA1, ITGA9, EPC2, KPNA1, CLLU1, GNA13, PAN3, GPR63, GMFB, PDE4D, RYBP, MYO5A, BTBD7, TMEM26, MEIS2, SNX1,
SOCS5, MIB1, SRRD, KRR1, PRKAR1A, TLL1, NSD1, SDC4, VAPA, APPBP2, MIA3, CRK, KDM5B, ZFYVE9, NXPH1, DMD, PELI1, NCBP3, SOX6, RAB6B, UBN2, CDK12, GPC4, DCUN1D4, CFL2,
RAB3B, DAAM1, PIP4K2B, CADM1, SRGAP1, CCR10, LIMK2, RARA, NUCLEOLIN, GRIN2A, TJAP1, TBC1D30, SOX5, STAT1, MAP3K2, RBX1, GFI1, DCBLD2, PMEPA1, STX16, BTF3L4, STMN1, CEP350, PDHB, CTDSPL2,
PPAT, FOXA1, HOMEZ, TAOK1, SCAMP1, MAP2, SOCS2, ZBTB7A, PHKA1, MIA2, DUSP9, CHD9, TGIF1

Predicted targets whose best site is 8mer (150):
ZNF516, RAB38, DYRK1A, ZNF652, ARHGAP5, EPHA5, TMED5, ZCCHC2, CNKSR3, MOSMO, RALGAPB, ERGIC2, ENOX1, ANKFY1, GYG1, LCOR, SHH, FOXD3, KMT5A, IGF1R, VPS13B, C21orf91, TMEM260, CLCN5, SETD5,
CNTNAP2, CTDSPL, TRAF6, IL6ST, PTRH2, ZFHX4, ELOVL3, ACVR2B, SLC7A11, SLK, TAF4, ZC3H12C, ACHE, SNAP91, ARK2N, SLC7A5, ASAP1, TMEM87A, MID1IP1, MYO9A, TMEM43, GPR183, ATP6V1F, KHDRBS2, FBXW7,
SLC10A7, ONECUT2, NSL1, HBEGF, DACH1, LIN52, ITPKB, PTGIS, BNIP2, TSPAN7, AC140061.12, CEP15, TRPS1, MAP3K3, MBNL2, BIRC6, BCKDHA, TMEM65, PCBD1, THBS1, NUDT4, FAM76A, CHD6, MAPK1, NDRG3,
SEPHS1, MAP7D3, FAM133B, SS18, NAA15, FOXF1, MATR3, ITSN1, PPFIBP1, ACBD3, TRAPPC8, TRIM23, NAA50, HOOK3, BRMS1L, SLC12A6, PTPN12, SPCS2, ATP6V1H, H2BC5, SLC8A1, SIX5, DSTYK, SLC1A3, LRRC4C,
GRHL2, CA5B, ENSG00000255730, MIDEAS, TRIP12, FERMT2, MAGT1, MEX3A, FNBP1, TRAPPC6B, NOP9, CHD4, SUFU, FMR1, GOT2, UBE2D3, GMEB2, NFAT5, QKI, PLD5, NUDC, RSBN1L, ZNF202, LIMCH1, DNMT3A,
AKT2, PHLDA1, CUL4B, SLTM, TTC7B, TEFM, PITPNM2, WDR37, SALL1, KCND2, RSBN1, FBXL4, ADAM22, NECTIN4, TMEM200C, WAPL, SUMO2, TRIM44, SH3BGRL2, DAB1, ARHGAP21, CHD1, TTF2, ZFHX3, LUC7L3

microRNA family: miR-194-5p
